# Nem1-Spo7 phosphatase complex

Organism: Schizosaccharomyces pombe
Source: Gene Ontology annotations
Aspect: cellular component
Evidence codes: IBA biological aspect of ancestor; ISO sequence orthology

A protein serine/threonine phosphatase complex that is involved in nuclear envelope organization, and contains proteins known in budding yeast as Nem1p and Spo7p.

Genes annotated directly (2):
- nem1 (Nem1-Spo7 phosphatase complex catalytic subunit Nem1): part of, ISO
- nem2 (protein phosphatase regulator Nem2): part of, IBA

Identifier: GO:0071595
Parent terms: is a protein serine/threonine phosphatase complex; is a membrane protein complex; part of nuclear outer membrane-endoplasmic reticulum membrane network
